# immunodeficiency 66

Organism: Rattus norvegicus
Source: Alliance of Genome Resources disease annotations
Evidence codes: IEA electronic annotation

A primary immunodeficiency disease characterized by onset in infancy of recurrent bacterial infections and defective immune cell migration and chemotaxis primarily in neutrophils although other cell types may also be affected that has material basis in homozygous or compound heterozygous mutation in the MKL1 gene on chromosome 22q13.1-q13.2.

Associated genes (1):
- Mrtfa (myocardin related transcription factor A): implicated via orthology, IEA based on MRTFA (Hsa)

Identifier: DOID:0111998
Synonyms: IMD66; MRTFA-RELATED CONDITION
Parent terms: is a autosomal recessive disease; is a primary immunodeficiency disease
